KAT7 (lysine acetyltransferase 7)
Homo sapiens, ChEA3 tissue library, heart

Content: genes co-expressed with the factor in samples of this tissue

Co-expressed genes (300):
ZNF639, CRLF3, OLA1P3, SLC11A2, KBTBD6, ADGRA3, HERC2P9, RSKR, PRDM5, QTRT2, ZNF584, APLF, DYNC2I1, CEP128, GLB1L3, ZNF350, CC2D2A, SLC14A2, SYK, SNW1, SPAG16, SLC35D4, CYP27C1, HTN1, STPG1,
HOMER2, SLC9A6, ABHD1, SLC35E2A, LEO1, NEDD4L, PARP15, PLPP2, TMEM218, TRPV3, NIF3L1, ZNF112, SLC6A20, DNALI1, SLAMF6, B4GALNT2, LRRC37A2, FAM227B, FBXO30, DPY19L2P3, NUP54, SPATA33, KATNBL1, TLCD3B, RGL4,
MARF1, DHRS2, PTPN6, NWD1, ELP1, NECTIN3, CDC73, ZNF596, BPTF, CCHCR1, FAM186B, RPH3AL, CTNNA2, TESK2, LRAT, DIP2A, GCOM1, AFTPH, MLLT3, RSAD2, BSN, KXD1, RP11-713H12.2, TRPM8, TAGAP,
RGSL1, PACC1, SEC14L4, OPRK1, MIA2, ADAMTS17, ZNF177, RP4-673D20.3, HOXA11, FPR2, SH2D4B, CUX2, AMER2, TTLL11, CHRNB2, RTN4RL2, STX11, SLC13A3, SLC10A6, RP11-482L11.1, GP1BA, KRT8P50, SNX20, APBA1, ELMOD1,
WDFY4, RP11-334L9.1, GLRA4, WNT4, NMUR2, AC018442.1, MCHR1, RP11-578F21.4, HSPA8P5, GPR88, TTLL10, FEN1P1, CALHM4, WDR87, RPL23AP75, MARK2P17, COL6A5, DRC1, NFKBID, RP11-359P18.7, RP11-146F11.3, OR5M7P, OR2T3, FKBP1C, GOLM2P1,
RP11-209D20.2, KRT8P37, RP11-510M2.4, CYP4F22, AC009120.8, GPR32, KRT8P21, FAM170A, SYCN, DBX1, MUCL1, SLC25A1P1, KRT8P34, HDGFL1, OR10G9, VN1R64P, OR2T34, KRT8P13, C7orf25, KRT83, ZNF239, OSM, KRT8P42, RBP5, NFATC1,
RPSAP52, ADAMTS7P3, THSD1, F2, SORCS2, LRRC8C, ESPNL, STAMBP, SLC25A38, SLC7A4, AGPAT3, BANK1, PABPC5, TMEM200C, WRNIP1, LBX2, GMEB2, PPP1R1B, NCR3LG1, ALOX5AP, MED19, RUBCN, FOXD1, MRPS5, FIGNL2,
MYBL1, CCDC82, PRKCD, ELFN1, IDH3B, PTPRN2, NANOG, PANK2, SLC25A25, NACAD, SNX14, CYP4F29P, SCRN3, UBE3B, MAPK13, TBC1D1, EPHB6, RNF19B, CREBZF, KDM5A, CIAO1, NPTXR, CLEC16A, ZNF414, H4C1,
CFI, STK31, MC1R, EVC2, CPT1C, RIC3, OSBP2, TRAPPC4, GTPBP1, MAPK1, STAG3L2, CACTIN, IKZF3, HOOK3, CDC14B, RGS2, GRID2, RAB3D, RIN2, MTCL2, BOD1L1, SETD5, UBE4B, RNF213, BIN2,
SMAD7, ZNF280D, INTS7, WDR72, SIK2, SALL4P5, CHST14, ZMIZ2, PKN2, EDC4, UVRAG, FAM184A, MOB2, KRT8P46, RASEF, HCLS1, CARD14, ZNF513, DHX38, RIOX2, CSK, PKD1P6, KLHL29, FEN1, ANP32A,
RASSF2, FAR2P1, AKAP9, C5AR1, ERCC6, TARBP2, NUP42, SCNM1, DAPK3, PXK, TRAF4, VTA1, RBMS2, RPGR, WRAP53, EP400, PPP1R13B, IFIT2, EEF1E1, MTR, GREB1, CDR2, SAMD9, DENND5B, CYP17A1,
AC087499.5, RB1CC1, PIAS2, IRX3, EPHA4, XAF1, ZDHHC18, KIF1B, C15orf61, KDM4A, RABGAP1L, CAT, PEAK1, GTF2E2, ZNF506, FKBP1A, RBM28, ALG1L1P, ADGRF1, TRIM47, VAPB, OTUD7B, KEAP1, NAB2, TLE4
